Relations of Homo sapiens SATB1 in MSigDB transcription factor motif sets, through Pathway Commons

SATB1 has its expression controlled by AR; CRX; E2F1; ESR1; ESRRA; FOXJ2; FOXO4; GATA1; HNF1A; HNF4A; HOXA9; LEF1; MAF; MAFG; MAZ; MEIS1; NKX2-1; NR1H4; NR2F2; POU2F1; POU3F2; PPARA; RORA; SRY; STAT4.
SATB1 has its expression controlled by STAT5A; STAT6; TFCP2; VDR.